Organism: Homo sapiens
Source: ChEA3 tissue library, colon
Content: genes co-expressed with the factor in samples of this tissue

Co-expressed genes (300):
ZNF460, MED13, BDP1, ALMS1, ARID2, MGA, ERCC6L2, PHF3, CEP350, KDM5A, USP34, SCAF8, BPTF, BIRC6, BRAF, ASH1L, ZNF407, ZZZ3, RANBP2, CEP192, NBAS, TPR, CHD1, MKLN1, SETX,
ZNF644, VWA8, WDFY3, TRIM33, MYCBP2, SLK, RIF1, ASCC3, UBR1, LRBA, PCM1, RNF169, ARHGAP5, ZBTB41, ZNF236, NSD1, MLH3, UBR5, NIPBL, RAPGEF6, USP24, DICER1, HELZ, RALGAPA1, BOD1L1,
UBE3A, ATRX, ATR, CDC42BPA, TRIP12, RAB3GAP2, TRIP11, PBRM1, INVS, CLOCK, MYO9A, BRD10, MDN1, BLTP1, CEP290, CHD2, TTC3, GOLGA4, WAPL, VPS13A, ZNF451, NF1, JMJD1C, KAT6A, AFF4,
PCF11, PHIP, ZNF292, HECTD1, CCSER1, LCORL, UBN2, AC096949.1, UBA6, RBM15, DYNC1H1, CSPP1, RLIM, ERCC6, INO80, AC002543.2, AHCTF1, TNKS, ANKRD17, RP11-225N10.3, CEP295, RAD50, SMC5, FAT1, ZNF782,
BRWD1, ARAP2, MSH3, SMG1, LARP1B, ARHGEF12, RC3H1, ZFYVE16, LCOR, ZNF800, CDC73, CRYBG3, ZNF587B, PIK3C2A, DMXL1, AQR, TBL1XR1, RSF1, PRR14L, PCNX1, RP11-568G11.4, RO60, AHI1, SMG1P3, AP000769.1,
SMARCAD1, BTAF1, BCLAF1, AC092881.1, USP25, KMT2C, NFAT5, RBAK, TULP4, MED13L, DMXL2, BRWD3, RP11-1070B7.3, NEMF, UHMK1, RC3H2, RP11-274B21.1, USP32, RB1CC1, RLF, SCLT1, TASOR, HERC1, SETD2, LRP6,
SENP6, SLF2, VPS13C, RP11-631M6.3, ZC3H11A, CHD9, TUT7, FNIP1, BAZ2B, LRRTM2, NUFIP2, SPICE1, MIS18BP1, PUM1, ZNF484, REST, ZMYM4, UBR4, VCPIP1, TTC21B, RP11-506H20.2, ZFX, CPLANE1, ZCCHC7, NFXL1,
CHD6, PDS5A, DYRK1A, ZFYVE9, AASDH, PSMD10P1, PPP1R9A, TATDN2P2, KIF20B, TASOR2, PDZD8, MIB1, ETF1P2, PIKFYVE, ZNF148, NHLRC2, RP11-767L7.1, BLTP3B, ZMYM2, DNAJC13, CDK13, AFG2A, EXOC8, LTN1, MFSD1P1,
RASA1, REV1, SYNE2, FANCM, THOC2, BRCA2, CENPC, TCF20, SNX13, DIAPH2, GAPVD1, KNL1, SMG1P1, CLASP1, DDI2, HBS1L, MACF1, ZNF106, SRBD1, TAOK1, ANKRD36C, ZMYM1, OTUD4, PRP4K, UBE2CP1,
MYSM1, CLDN20, CDK12, CHD8, NAA25, AP3B1, VPS8, VPS26BP1, CAND1, GAS2L3, MEGF11, VPS13D, N4BP2, G2E3, STAG1, CHD7, NSD3, NSFP1, ICE1, PRRC2C, SBNO1, WASHC4, GPR22, SMCHD1, WRN,
ZNF805, RP11-174F8.1, ZNF776, INO80D, CTD-2540L5.9, RIC1, SOCS6, KMT2A, HSPD1P11, METTL21AP1, MAP3K4, ARFGEF1, AC011330.5, DOCK1, MOB1B, CRYZP1, HERC2, PURA, SLC38A1, TOPORS, TRPM7, RP11-201O14.1, NCKAP1, ATAD5, SMG1P5,
DOCK5, MTND4P15, RP11-274J7.3, ZNF616, ERBIN, DIS3, EPG5, RP11-18B3.2, SP3, GCNT7, TLK2, RBM41, NUTM2G, MAP3K2, MARCHF7, RSBN1, PSD3, QSER1, TNPO1, TGS1, OSBPL8, CBX5, SDE2, MORC3, PIGFP2

Transcription factor: ZBED6 (zinc finger BED-type containing 6)
